Relations of Homo sapiens SPAM1 in curated interaction databases, through Pathway Commons

SPAM1 interacts with BRD2 (BioGRID) [PMID 31753913].